# epidermal cell

Organism: Drosophila melanogaster
Source: Alliance of Genome Resources curated wild-type expression

Any epithelial cell (FBbt:00000124) that is part of some epidermis (FBbt:00004993).

Genes expressed here (16):
- Atpalpha (Na pump alpha subunit): (embryonic stage 16, immunohistochemistry) PMID:12930776
- cora (coracle): (embryonic stage 16, immunohistochemistry) PMID:12930776
- corn (cornetto): (embryonic stage 10, immunohistochemistry) PMID:11707517
- dlg1 (discs large 1): (embryonic stage 16, immunohistochemistry) PMID:12930776
- Fas3 (Fasciclin 3): (embryonic stage 16, immunohistochemistry) PMID:12930776
- gsb-n (gooseberry-neuro): (embryonic stage 11, immunohistochemistry) PMID:23886579
- kibra (kibra): (prepupal stage, in situ reporter) PMID:17166923; (pupal stage, in situ reporter) PMID:17166923; 1 more
- knk (knickkopf): (embryonic stage 16, immunohistochemistry) PMID:16339194; (embryonic stage 17, immunohistochemistry) PMID:16339194
- Patj (patj): (embryonic stage 16, immunohistochemistry) PMID:12930776
- rtv (retroactive): (embryonic stage 17, RNA in situ) PMID:15844167
- sca (scabrous): (dorsal closure stage, in situ reporter) PMID:12324947; (embryonic stage 13, in situ reporter) PMID:12324947; 5 more
- shg (shotgun): (embryonic stage 16, immunohistochemistry) PMID:12930776
- Sox21b (Sox21b): (embryonic stage, transcript expression) PMID:11731252
- spen (split ends): (embryonic stage 12, immunohistochemistry) PMID:10704397
- sqh (spaghetti squash): (embryonic stage 13, immunohistochemistry) PMID:20920606
- tou (toutatis): (third instar larval stage, in situ reporter)

Further genes annotated to more specific terms (84):
- Ack (Activated Cdc42 kinase)
- al (aristaless)
- Apc (APC-like)
- apt (apontic)
- atk (artichoke)
- B-H1 (BarH1)
- B-H2 (BarH2)
- babos (babos)
- beat-IIa (beaten path IIa)
- bib (big brain)
- by (blistery)
- Cdep (Chondrocyte-derived ezrin-like domain containing protein)
- CG1146 (uncharacterized protein)
- CG4199 (uncharacterized protein)
- Chc (Clathrin heavy chain)
- comm2 (comm2)
- Crys (Crystallin)
- Cyp303a1 (Cytochrome P450 303a1)
- DAAM (Dishevelled Associated Activator of Morphogenesis)
- Desi (Desiccate)
- Dg (Dystroglycan)
- Dll (Distal-less)
- dpp (decapentaplegic)
- drm (drumstick)
- dysf (dysfusion)
- E(spl)mbeta-HLH (Enhancer of split mbeta, helix-loop-helix)
- Eb1 (Eb1)
- en (engrailed)
- ena (enabled)
- Fmr1 (Fragile X messenger ribonucleoprotein 1)
- gcm (glial cells missing)
- Gyc76C (Guanylyl cyclase at 76C)
- H (Hairless)
- how (held out wings)
- Imp (IGF-II mRNA-binding protein)
- Jra (Jun-related antigen)
- kay (kayak)
- kmr (kramer)
- LanB1 (LanB1)
- loco (locomotion defects)
- Lrt (Leucine-rich tendon-specific protein)
- lush (lush)
- mew (multiple edematous wings)
- mir-279 (mir-279 stem loop)
- mys (myospheroid)
- nompA (no mechanoreceptor potential A)
- nrm (neuromusculin)
- Obp19d (Odorant-binding protein 19d)
- Obp28a (Odorant-binding protein 28a)
- Obp83a (Odorant-binding protein 83a)
- Obp83b (Odorant-binding protein 83b)
- odd (odd skipped)
- Pkn (Protein kinase N)
- pros (prospero)
- ptc (patched)
- puc (puckered)
- Pura (Puratrophin-1-like)
- Pvf2 (PDGF- and VEGF-related factor 2)
- Rfx (Rfx)
- Sarm (Sterile alpha and Armadillo motif)
- scaf (scarface)
- seq (sequoia)
- shot (short stop)
- sick (sickie)
- slow (slowdown)
- sn (singed)
- Sox15 (Sox box protein 15)
- sr (stripe)
- ss (spineless)
- Su(H) (Suppressor of Hairless)
- svp (seven up)
- tmod (tropomodulin)
- trio (trio)
- Tsp (Thrombospondin)
- Tsp42Ef (Tetraspanin 42Ef)
- ttk (tramtrack)
- tx (taxi)
- Unc-115a (Uncoordinated 115a)
- Unc-115b (Uncoordinated 115b)
- wech (wech)
- yellow-b (yellow-b)
- Zasp52 (Z band alternatively spliced PDZ-motif protein 52)
- zfh1 (Zn finger homeodomain 1)
- zip (zipper)

Identifier: FBbt:00007325
Parent terms: is a epithelial cell; part of epidermis
Child terms with annotated genes: tendon cell (20); embryonic leading edge cell (40); eo sensory organ accessory cell (29); embryonic/larval epidermal cell (1)
